ccl27
Homo sapiens, Harmonizome dataset GeneRIF Biological Term Annotations

chemokine (C-C motif) ligand 27. This gene is one of several CC cytokine genes clustered on the p-arm of chromosome 9. Cytokines are a family of secreted proteins involved in immunoregulatory and inflammatory processes. The CC cytokines are proteins characterized by two adjacent cysteines. The protein encoded by this gene is chemotactic for skin-associated memory T lymphocytes. This cytokine may also play a role in mediating homing of lymphocytes to cutaneous sites. It specifically binds to chemokine receptor 10 (CCR10). Studies of a similar murine protein indicate that these protein-receptor interactions have a pivotal role in T cell-mediated skin inflammation. [provided by RefSeq, Sep 2014] (NCBI Entrez Gene Database, 10850)

Set type: biological term
Association: gene-biological term associations from literature-supported statements describing functions of genes
Measurement: association by literature curation

Genes (19):
MAPK14, TNF, IL18, SELPLG, IL1A, IKBKB, CXCL9, CCL22, CCR4, PDPN, CCR10, CCL27, CXCL10, CXCL8, CXCL12, CCL17, CCR6, CCL20, CCL28
